# platelet-type bleeding disorder 10

Organism: Xenopus laevis
Source: Alliance of Genome Resources disease annotations
Evidence codes: IEA electronic annotation

A blood platelet disease characterized by autosomal recessive inheritance of variable bleeding tendency, thrombocytopenia, giant platelets, and prolonged bleeding times that has material basis in homozygous or compound heterozygous mutation in the CD36 antigen gene on chromosome 7q21.

Associated genes (4):
- serpine1.L (serpin peptidase inhibitor, clade E (nexin, plasminogen activator inhibitor type 1), member 1 L homeolog): marker via orthology, IEA based on SERPINE1 (Hsa)
- cd36.L (CD36 molecule (CD36 blood group) L homeolog): implicated via orthology, IEA based on CD36 (Hsa)
- cd36.S (CD36 molecule (CD36 blood group) S homeolog): implicated via orthology, IEA based on CD36 (Hsa)
- serpine1.S (serpin peptidase inhibitor, clade E (nexin, plasminogen activator inhibitor type 1), member 1 S homeolog): marker via orthology, IEA based on SERPINE1 (Hsa)

Identifier: DOID:0111046
Synonyms: BDPLT10; CD36 Deficiency; platelet glycoprotein IV deficiency
Parent terms: is a autosomal recessive disease; is a blood platelet disease; is a Inherited Blood Coagulation Disease
